Organism: Rattus norvegicus
Source: MSigDB C2, Enrichment Map gene sets
Note: members projected from human orthologs

Genes (12):
Adcy1, Kcnq4, Gucy1a1, Trpc4, Gucy1a2, Trpv4, Trpc3, Kcnq3, Trpc5, Nos3, Gucy1b1, Kcnq2

Pathway: BIOCARTA_RACC_PATHWAY
